Organism: Drosophila melanogaster
Source: FlyEnrichr library GO Biological Process GeneRIF Predicted zscore
Set type: genes predicted for the term from their co-expression with genes already linked to it

Genes (104):
Acsl, Adh, Aldh, alphaSnap, anchor, Aplip1, Arr2, bdl, Cds, CG17919, comt, Cow, cry, CrzR, Culd, speck, daw, Desat1, Diap2, DNaseII, dsb, e, eas, Efr, Eno,
Esyt2, fbl, Fbxl4, Galphaq, Gba1b, Gbp1, Gk1, glob1, Gpdh1, gzl, HDAC6, hook, Idgf2, Idgf4, Idh, inaD, Indy, IP3K1, Iris, Irk2, IscU, Kap3, Klp64D, Lip4, List,
loqs, Loxl2, Lpin, LpR1, ltl, Mctp, Men, mino, modSP, Mtpbeta, mxt, nec, Nep4, ninaB, ninaC, ninaE, norpA, nSyb, Pcyt2, Pdfr, per, Pfas, PGRP-LC, PGRP-SD, Pink1,
Pmi, Pph13, pug, Rab4, Rab9, repo, retinin, Rh5, Scsalpha1, scu, Shal, Shmt, Sirt4, Sod1, Sod2, SPE, Spn42Dd, stck, stmA, Synd, t, Tps1, trp, tsl, unc-104,
v, Vha100-1, wat, wkd

Gene set: NAD metabolic process (GO:0019674)
